laminin-5 complex
Homo sapiens, Enrichr library Jensen COMPARTMENTS

Set type: proteins located in a subcellular compartment
Resource: http://compartments.jensenlab.org/

Genes (156):
HSA-LET-7C-5P, SLC22A2, KRT5, MMP7, TIMP3, CNTN4, BHLHE22, LAMB3, DR1, IVL, IL1B, LAMA4, LORICRIN, VEGFA, SMAD2, TLL1, IGSF8, CDH3, CDH5, AKT1, PHYH, PKP1, CDH15, VTN, SDC1,
MTRNR2L4, DSP, AMELY, ELN, MET, NID1, DSG3, GABBR2, FSCN3, BAZ2A, FOXK1, PTK2, RUNX2, CDC42, LAMA2, LAMC3, LYPD3, MMP1, MSR1, CDH17, DSC1, ITGA3, PDPN, BHLHE23, FGF7,
KRT14, TIMP2, SHC3, KRT3, MMP9, AMTN, KRT13, LAMC2, TNC, TGFB1, SHH, PCOLCE, VCL, CST3, MMP2, PLEC, TUBB4A, EGF, EBAG9, AMELX, SHC1, LAMA5, FBLN2, MSX2, MED10,
GMNN, CD9, DSG1, EDC4, KRT12, ENAM, COL7A1, EGFR, SDC4, PTGS2, MUC5AC, FUT8, KRT10, COL5A1, THAP2, CDH1, PHLDB2, EPHA2, IL12RB2, FOXF1, NDUFC2, ERBB2, MSX1, MMP13, CHRD,
MMP3, FSCN1, KRT1, WARS1, HSPG2, PCOLCE2, TIMP1, PLAUR, DST, TMSB4X, KRT19, SFN, CDH2, LAMB1, MMP26, CTSS, SRC, CD82, TM4SF5, HSA-MIR-218-5P, TJP1, ITGB1, CTNNB1, FLG, CD79A,
ITGB4, FBN1, CD151, AQP5, SFTPC, ASB14, LAD1, ITGA6, HSA-MIR-100-5P, MMP14, CD81, TP53, CD44, GJA1, TOX4, BMP1, COL17A1, DCN, ECM1, PAX1, DHDDS, MMP10, AGTR2, WWOX, TSPAN8,
HGF, CDKN2A, MMP19, MMP8, TLL2, ABCG2
